# GOBP_REGULATION_OF_ENDOSOME_ORGANIZATION

Organism: Mus musculus
Source: MSigDB 2026.2.Mm, GO biological process

regulation of endosome organization

Members (5):
- Pld3 (phospholipase D family member 3)
- Pld4 (phospholipase D family member 4)
- Prkn (parkin RBR E3 ubiquitin protein ligase)
- Synj1 (synaptojanin 1)
- Tom1 (target of myb1 trafficking protein)

Exact source: GO:1904978
